platelet morphogenesis
Gallus gallus, Gene Ontology annotations

Generation and organization of a platelet, a non-nucleated disk-shaped cell formed by extrusion from megakaryocytes, found in the blood of all mammals, and mainly involved in blood coagulation.

Identifier: GO:0036344
Parent terms: is a cell morphogenesis
Child terms with annotated genes: platelet formation (7)
Aspect: biological process
Evidence codes: IEA electronic annotation

Genes annotated directly (1):
- BAP1 (BRCA1 associated protein 1): involved in, IEA

Further genes annotated to more specific terms (7):
ZFPM1, TUBB1, PTPRJ, TPM4, MPL, NBEAL2, MYH9
